TG(15:0/18:1(11Z)/20:4(5Z,8Z,11Z,14Z))
Homo sapiens, Harmonizome dataset HMDB Metabolites of Enzymes

Link: http://www.hmdb.ca/metabolites/HMDB43239
Set type: metabolite
Association: protein-metabolite associations by manual literature curation
Measurement: association by literature curation

Genes (34):
- APOA1 (apolipoprotein A1)
- APOA4 (apolipoprotein A4)
- APOA5 (apolipoprotein A5)
- APOB (apolipoprotein B)
- APOC3 (apolipoprotein C3)
- APOE (apolipoprotein E)
- CD36 (CD36 molecule (CD36 blood group))
- CEL (carboxyl ester lipase)
- CES1 (carboxylesterase 1)
- CETP (cholesteryl ester transfer protein)
- CPT1A (carnitine palmitoyltransferase 1A)
- CPT1B (carnitine palmitoyltransferase 1B)
- CPT2 (carnitine palmitoyltransferase 2)
- DGAT1 (diacylglycerol O-acyltransferase 1)
- DGAT2 (diacylglycerol O-acyltransferase 2)
- LIPA (lipase A, lysosomal acid type)
- LIPC (lipase C, hepatic type)
- LIPE (lipase E, hormone sensitive type)
- LIPF (lipase F, gastric type)
- LIPG (lipase G, endothelial type)
- LPL (lipoprotein lipase)
- MGLL (monoglyceride lipase)
- MOGAT1 (monoacylglycerol O-acyltransferase 1)
- MOGAT2 (monoacylglycerol O-acyltransferase 2)
- MOGAT3 (monoacylglycerol O-acyltransferase 3)
- MTTP (microsomal triglyceride transfer protein)
- P4HB (prolyl 4-hydroxylase subunit beta)
- PLB1 (phospholipase B1)
- PNLIP (pancreatic lipase)
- PNLIPRP1 (pancreatic lipase related protein 1)
- PNLIPRP2 (pancreatic lipase related protein 2 (gene/pseudogene))
- PNPLA3 (patatin like domain 3, 1-acylglycerol-3-phosphate O-acyltransferase)
- PNPLA4 (patatin like domain 4, phospholipase and triacylglycerol lipase)
- SLC27A1 (solute carrier family 27 member 1)
